GO term: deSUMOylase activity
Species: Caenorhabditis elegans
Database: Gene Ontology annotations
Description: An thiol-dependent isopeptidase activity that cleaves SUMO from a target protein to which it is conjugated.
Identifier: GO:0016929
Synonyms: SUMO-specific isopeptidase activity; SUMO-specific protease activity
Parent terms: is a cysteine-type peptidase activity; is a ubiquitin-like protein peptidase activity
Aspect: molecular function
Evidence codes: IBA biological aspect of ancestor; IMP mutant phenotype; ISS sequence or structural similarity

Genes annotated directly (4):
- ulp-1 (Sentrin-specific protease): enables, IBA
- ulp-2 (Ubiquitin-like protease 2;Ubiquitin-like protease family profile domain-containing protein): enables, IBA; ISS PMID:26412237
- ulp-4 (Ubiquitin-like protease 4): enables, IMP PMID:30642431; IBA
- ulp-5 (Ubiquitin-like protease family profile domain-containing protein): enables, IBA
